# histone acetyltransferase complex

Organism: Caenorhabditis elegans
Source: Gene Ontology annotations
Aspect: cellular component
Evidence codes: IBA biological aspect of ancestor; IEA electronic annotation; IMP mutant phenotype; ISS sequence or structural similarity

A protein complex that possesses histone acetyltransferase activity.

Genes annotated directly (5):
- B0025.4 (Chromatin modification-related protein MEAF6): part of, IEA
- cbp-1 (Protein cbp-1): part of, IBA
- mys-1 (Histone acetyltransferase Tip60 homolog): part of, IMP PMID:28794203
- mys-4 (Histone acetyltransferase): part of, IEA
- trr-1 (Transcription-associated protein 1): part of, IMP PMID:28794203; ISS PMID:15068795

Further genes annotated to more specific terms (32):
ada-2 cec-7 ekl-4 epc-1 F59E12.1 gfl-1 ing-3 lin-49 lsy-12 lsy-13 mcrs-1 mrg-1 mys-2 pcaf-1 phf-14 phf-15 sumv-2 swsn-6 T01C3.2 T22B7.4 taf-10 taf-12 taf-5 taf-6.1 taf-6.2
taf-9 wdr-5.1 Y105E8B.7 Y17G9B.8 Y43H11AL.1 zfp-1 ZK1127.3

Identifier: GO:0000123
Synonyms: histone acetylase complex
Parent terms: is a protein acetyltransferase complex; part of chromatin
Child terms with annotated genes: SAGA-type complex (12); H3 histone acetyltransferase complex (6); H4 histone acetyltransferase complex (19)
